NHLH1 (Homo sapiens): relations recorded in MSigDB transcription factor motif sets

NHLH1 controls expression of ABCB9; ABTB2; ACE; ACKR3; ADAM15; ADAMTS2; ADNP; AGO1; ALX3; AMPD2; ANK1; ANK2; ANKRD42; APLN; ARFIP2; ARHGAP5; ARHGEF10L; ARL4A; ARTN; ASB16; ASB2; ATP13A1; ATP2B3; BAHD1; BAZ2A.
NHLH1 controls expression of BCAS4; BCL2L2; BCL6B; BCL9L; BDNF; BMP4; BRSK2; BUD23; C11orf52; C6orf62; CACNB2; CALCOCO1; CALM2; CALM3; CAMKV; CAPN5; CBFA2T3; CBX4; CBX6; CCDC106; CCNE2; CD99L2; CDC42EP3; CDC42SE1; CDK15.
NHLH1 controls expression of CDK2; CDK6; CELF1; CELF3; CHD4; CHMP4B; CHPF; CHST6; CLDN5; CLINT1; CNTN6; COL19A1; CRB1; CREB3L1; CTAGE1; CYP4V2; DAAM1; DCX; DLL1; DLL3; DLL4; DLX5; DOC2B; DOCK4; DPF3.
NHLH1 controls expression of DUSP26; DUSP7; DUSP9; E2F1; EDC4; EIF4G1; EIF4G2; EN1; ENHO; ENO3; ESRRG; ETV5; F11R; FAM131A; FAM13B; FES; FNDC5; FOXA1; FOXJ2; FOXP1; FOXP4; GABBR2; GALNT10; GGNBP2; GIPC1.
NHLH1 controls expression of GNG8; GPD1L; GRIN2D; GSTT4; HIF1A; HMHB1; HOXA11; HOXB4; HOXB5; HOXB8; HS3ST4; HSD3B7; HYAL2; IGF1; IL10; IMPDH1; IRF2BPL; IRX2-DT; JADE1; JAG1; JMJD1C; JOSD1; KCND1; KCNMA1; KCNN2.
NHLH1 controls expression of KCNQ1DN; KCTD15; KDM2A; KLF13; KLF8; KLHL1; KLK3; KMT2A; KRT8; KRTCAP2; KTN1; LOXL1; LOXL4; LRP5; LRRN3; LSR; LYPD1; LZTS2; MAG; MAP1A; MAP2; MAP3K3; MAST1; MEGF10; MFAP4.
NHLH1 controls expression of MGAT1; MGLL; MID1IP1; MLLT11; MOSPD1; MRGPRF; MRPL14; MYC; MYO18B; MYT1; NDST4; NDUFA4; NEDD4; NEUROD2; NLGN3; NOL4; NRG1; NRXN3; NSG2; NT5DC2; NXPH3; OGFOD2; OLAH; OLFML2A; ONECUT2.
NHLH1 controls expression of OSBPL10; PABPC1; PARP8; PAX2; PCBP4; PCGF1; PDGFA; PDGFB; PEG10; PHLDB1; PHOX2A; PKD2L1; PLAC1; PLAGL2; PLCD3; PLPP7; PLXNC1; PMEL; PNCK; POFUT1; PPP1R16B; PPTC7; PRICKLE1; PRKACA; PRKACG.
NHLH1 controls expression of PRPF38B; PSME1; PTCHD1; PTGDS; PTK7; PTPRS; PURA; RAB1A; RAB25; RAB27A; RAP2B; RASL10B; RBX1; RELA; RFX8; RIMS1; ROCK1; RPIA; RTKN; RTL9; SALL1; SCRT2; SEPTIN3; SGMS2; SH2B2.
NHLH1 controls expression of SHCBP1L; SIN3A; SIX5; SLC22A17; SLC29A4; SLC44A1; SLC44A2; SLC5A10; SMARCA5; SMG5; SNX24; SOBP; SOST; SOX14; SPAG6; SPATC1L; SPEG; SPIB; STAT3; STK40; STMN2; SULT2B1; SYTL2; TBX3; TCF12.
NHLH1 controls expression of TCF4; TCF7; TFAP4; TGIF1; TIMM10B; TMEM125; TMEM178A; TMEM79; TMEM8B; TNS2; TPM3; TRAF4; TRERF1; TRIM46; TRIP4; TSHZ3; TXNDC12; UBE2D3; UNC119; VAMP1; VPREB3; VPS45; VSX2; YPEL4; YTHDF2.
NHLH1 controls expression of ZBTB16; ZBTB18; ZFP91; ZMYM4; ZNF232; ZNF384; ZNF513; ZNF574; ZNF70.
NHLH1 has its expression controlled by CEBPB; LMO2; MYOD1; NR3C1; PAX4; PGR; POU1F1; POU2F1; TAL1; TCF3; TCF4; VDR; ZIC3.